# Transport of glucose and other sugars, bile salts and organic acids, metal ions and amine compounds

Organism: Homo sapiens
Source: Harmonizome dataset Reactome Pathways
Set type: pathway
Association: protein-pathway associations from curated pathways
Measurement: association by literature curation

Genes (96):
- SLC30A2 (solute carrier family 30 member 2)
- SLC6A2 (solute carrier family 6 member 2)
- SLC30A7 (solute carrier family 30 member 7)
- SLC39A2 (solute carrier family 39 member 2)
- SLC10A6 (solute carrier family 10 member 6)
- HEPH (hephaestin)
- SLC6A12 (solute carrier family 6 member 12)
- SLC30A8 (solute carrier family 30 member 8)
- SLC22A1 (solute carrier family 22 member 1)
- SLC5A3 (solute carrier family 5 member 3)
- SLC16A3 (solute carrier family 16 member 3)
- SLC2A9 (solute carrier family 2 member 9)
- SLC6A15 (solute carrier family 6 member 15)
- SLC6A6 (solute carrier family 6 member 6)
- SLC6A13 (solute carrier family 6 member 13)
- SLC2A2 (solute carrier family 2 member 2)
- SLC6A9 (solute carrier family 6 member 9)
- SLC22A5 (solute carrier family 22 member 5)
- SLC44A1 (solute carrier family 44 member 1)
- SLC2A13 (solute carrier family 2 member 13)
- SLC5A11 (solute carrier family 5 member 11)
- SLC2A7 (solute carrier family 2 member 7)
- SLC30A6 (solute carrier family 30 member 6)
- SLC22A15 (solute carrier family 22 member 15)
- SLC5A7 (solute carrier family 5 member 7)
- SLC22A4 (solute carrier family 22 member 4)
- SLC6A5 (solute carrier family 6 member 5)
- SLC44A4 (solute carrier family 44 member 4)
- SLC6A7 (solute carrier family 6 member 7)
- SLC5A9 (solute carrier family 5 member 9)
- SLC41A2 (solute carrier family 41 member 2)
- SLC2A3 (solute carrier family 2 member 3)
- SLC44A3 (solute carrier family 44 member 3)
- CP (ceruloplasmin)
- SLC16A7 (solute carrier family 16 member 7)
- SLC39A10 (solute carrier family 39 member 10)
- SLC16A1 (solute carrier family 16 member 1)
- SLC31A1 (solute carrier family 31 member 1)
- SLC16A8 (solute carrier family 16 member 8)
- SLC2A8 (solute carrier family 2 member 8)
- SLC11A2 (solute carrier family 11 member 2)
- SLC5A1 (solute carrier family 5 member 1)
- SLC2A11 (solute carrier family 2 member 11)
- SLC13A2 (solute carrier family 13 member 2)
- SLC39A5 (solute carrier family 39 member 5)
- SLC6A18 (solute carrier family 6 member 18)
- RHBG (Rh family B glycoprotein)
- SLC5A4 (solute carrier family 5 member 4)
- SLC39A1 (solute carrier family 39 member 1)
- SLC41A1 (solute carrier family 41 member 1)
- SLC22A3 (solute carrier family 22 member 3)
- SLC22A12 (solute carrier family 22 member 12)
- SLC40A1 (solute carrier family 40 member 1)
- SLC22A16 (solute carrier family 22 member 16)
- SLC67A1 (solute carrier family 67 member 1)
- SLC6A14 (solute carrier family 6 member 14)
- SLC6A19 (solute carrier family 6 member 19)
- SLC2A6 (solute carrier family 2 member 6)
- SLC30A3 (solute carrier family 30 member 3)
- SLC22A11 (solute carrier family 22 member 11)
- SLC13A4 (solute carrier family 13 member 4)
- SLC30A5 (solute carrier family 30 member 5)
- SLC47A1 (solute carrier family 47 member 1)
- SLC18A2 (solute carrier family 18 member A2)
- RHAG (Rh associated glycoprotein)
- SLC30A1 (solute carrier family 30 member 1)
- SLC14A2 (solute carrier family 14 member 2)
- SLC44A5 (solute carrier family 44 member 5)
- SLC11A1 (solute carrier family 11 member 1)
- SLC22A8 (solute carrier family 22 member 8)
- SLC39A6 (solute carrier family 39 member 6)
- SLC5A2 (solute carrier family 5 member 2)
- SLC39A4 (solute carrier family 39 member 4)
- SLC22A7 (solute carrier family 22 member 7)
- SLC6A20 (solute carrier family 6 member 20)
- SLC18A1 (solute carrier family 18 member A1)
- SLC22A6 (solute carrier family 22 member 6)
- SLC39A14 (solute carrier family 39 member 14)
- SLC39A8 (solute carrier family 39 member 8)
- SLC39A7 (solute carrier family 39 member 7)
- SLC6A1 (solute carrier family 6 member 1)
- SLC6A3 (solute carrier family 6 member 3)
- SLC22A2 (solute carrier family 22 member 2)
- SLC2A12 (solute carrier family 2 member 12)
- SLC6A11 (solute carrier family 6 member 11)
- SLC44A2 (solute carrier family 44 member 2 (CTL2 blood group))
- SLC14A1 (solute carrier family 14 member 1 (Kidd blood group))
- SLC47A2 (solute carrier family 47 member 2)
- SLC39A3 (solute carrier family 39 member 3)
- SLC13A1 (solute carrier family 13 member 1)
- SLC13A3 (solute carrier family 13 member 3)
- SLC2A4 (solute carrier family 2 member 4)
- SLC2A10 (solute carrier family 2 member 10)
- RHCG (Rh family C glycoprotein)
- SLC13A5 (solute carrier family 13 member 5)
- SLC2A5 (solute carrier family 2 member 5)

Link: http://www.reactome.org/PathwayBrowser/#/R-HSA-425366
